microRNA set: skeletal muscle fiber development (GO:0048741)
Species: Rattus norvegicus
Database: miEAA, GO Annotations indirect mature

microRNAs (12):
- rno-miR-1-3p
- rno-miR-15b-5p
- rno-miR-16-5p
- rno-miR-181a-5p
- rno-miR-21-5p
- rno-miR-290
- rno-miR-29a-3p
- rno-miR-29b-3p
- rno-miR-29c-3p
- rno-miR-34a-5p
- rno-miR-378a-5p
- rno-miR-499-5p
